Organism: Homo sapiens
Source: Enrichr library HuBMAP ASCT plus B augmented w RNAseq Coexpression
Set type: marker genes of a cell type
Resource: https://hubmapconsortium.github.io/ccf-asct-reporter/

Genes (96):
FBXO40, COX6A2, SGCA, UNC45B, HSPB2, SMCO1, HSPB7, TNNC1, CTNNA3, LRRC14B, ASB10, ACTN2, RPL7P3, PYGM, LMOD3, XIRP1, MYL3, MYL1, DES, MYO18B, KLHL30, ITGB1BP2, TECRL, RD3L, LRRC39,
CKMT2, JPH2, CACNA1S, MYOM1, ASB5, FABP3, ASB11, LDB3, SRL, PGAM2, MYH6, PPP1R3A, HHATL, SYNPO2L, PLN, ENO3, NPPB, SMYD1, MYH7, TRDN, DPP3P2, CSRP3, DHRS7C, CASQ2, MYOZ2,
FITM1, NPY6RP, LRRC10, C10orf71, CASQ1, FILIP1, KLHL41, C14orf180, NPPA, TNNI3K, TNNI1, SLN, MYL2, NMRK2, TTN, NEXN, APOBEC2, NRAP, TRIM54, ACTC1, ABRA, KBTBD13, HRC, TRIM63, KLHL40,
ASB15, TNNT2, MYH7B, MYBPC3, FHL2, C1orf105, TCAP, MYL7, TRIM55, CAV3, LMOD2, MYL4, ACTA1, POPDC2, TNNI3, HSPB3, XIRP2, SMPX, MLIP, KLHL38, CKM

Gene list: Cardiomyocyte (id:84)
